# GO0030976 thiamine pyrophosphate binding

Organism: Mus musculus
Source: miEAA, miRWalk GO mature

microRNAs (1):
- mmu-miR-541-5p
